Disease: overactive bladder syndrome
Species: Xenopus laevis
Database: Alliance of Genome Resources disease annotations
Description: A bladder disease characterized by urinary urgency without urinary tract infection or obvious pathology, usually accompanied by urinary frequency and nocturia.
Identifier: DOID:0070355
Synonyms: OAB; overactive bladder; Overactive Detrusor; Overactive Detrusor Function; overactive urinary bladder; urgency-frequency syndrome
Parent terms: is a syndrome; is a bladder disease; is a Lower Urinary Tract Symptoms
Evidence codes: IEA electronic annotation

Associated genes (10):
- cd40lg.L (CD40 ligand (TNF superfamily, member 5, hyper-IgM syndrome) L homeolog): marker via orthology, IEA based on CD40LG (Hsa)
- cd40lg.S (CD40 ligand (TNF superfamily, member 5, hyper-IgM syndrome) S homeolog): marker via orthology, IEA based on CD40LG (Hsa)
- crp.2.L (C-reactive protein, pentraxin-related, gene 2 L homeolog): marker via orthology, IEA based on CRP (Hsa)
- crp.2.S (C-reactive protein, pentraxin-related, gene 2 S homeolog): marker via orthology, IEA based on CRP (Hsa)
- crp.4.L (C-reactive protein, pentraxin-related, gene 4 L homeolog): marker via orthology, IEA based on CRP (Hsa)
- crp.L (C-reactive protein, pentraxin-related L homeolog): marker via orthology, IEA based on CRP (Hsa)
- ngf.L (nerve growth factor L homeolog): implicated via orthology, IEA based on NGF (Hsa)
- ngf.S (nerve growth factor S homeolog): implicated via orthology, IEA based on NGF (Hsa)
- penk.L (proenkephalin L homeolog): implicated via orthology, IEA based on PENK (Hsa)
- penk.S (proenkephalin S homeolog): implicated via orthology, IEA based on PENK (Hsa)
